# epoxide metabolic process

Organism: Caenorhabditis elegans
Source: Gene Ontology annotations
Aspect: biological process
Evidence codes: IBA biological aspect of ancestor

The chemical reactions and pathways involving epoxides, compounds in which an oxygen atom is directly attached to two adjacent or non-adjacent carbon atoms of a carbon chain or ring system; thus cyclic ethers.

Genes annotated directly (2):
- C45B11.6 (Epoxide hydrolase): involved in, IBA
- W01A11.1 (Epoxide hydrolase;Microsomal epoxide hydrolase): involved in, IBA

Identifier: GO:0097176
Synonyms: epoxide metabolism
Parent terms: is a metabolic process
